Organism: Mus musculus
Source: Mouse Genome Informatics, Mammalian Phenotype annotations of single-gene genotypes

Genes whose perturbation gives this phenotype (4):
- Atf4 (activating transcription factor 4): Atf4<tm1Tow>/Atf4<tm1Tow> PMID:15109498
- Pbx1 (pre B cell leukemia homeobox 1): Pbx1<tm1Mlc>/Pbx1<tm1Mlc> PMID:11912494
- Thbs1 (thrombospondin 1): Thbs1<tm1Hyn>/Thbs1<tm1Hyn> PMID:9657149
- epi (exocrine pancreatic insufficiency): epi/? PMID:4782672

Phenotype: exocrine pancreas hypoplasia
decrease in the number of normal cells in normal arrangement in the exocrine pancreas, typically resulting in decreased size
Identifier: MP:0005492
Synonyms: exocrine pancreatic hypoplasia; hypoplastic exocrine pancreas
Parent terms: is a abnormal exocrine pancreas morphology; is a pancreas hypoplasia
